Set: MP:0008152 decreased diameter of femur
Species: Mus musculus
Database: Enrichr library MGI Mammalian Phenotype 2017
Set type: genes associated with a phenotype

Genes (9):
- Col1a1 (collagen, type I, alpha 1)
- Phex (phosphate regulating endopeptidase homolog, X-linked)
- Lrp5 (low density lipoprotein receptor-related protein 5)
- Ptpn2 (protein tyrosine phosphatase, non-receptor type 2)
- P2rx7 (purinergic receptor P2X, ligand-gated ion channel, 7)
- Col12a1 (collagen, type XII, alpha 1)
- Runx3 (runt related transcription factor 3)
- Il6st (interleukin 6 signal transducer)
- Ebf2 (early B cell factor 2)
